# protein C deficiency

Organism: Caenorhabditis elegans
Source: Alliance of Genome Resources disease annotations
Evidence codes: IEA electronic annotation

A thrombophilia that is characterized by recurrent venous thrombosis and that has material basis in heterozygous mutation in the PROC gene on chromosome 2q14.

Associated genes (1):
- srp-2 (Serpin domain-containing protein): marker via orthology, IEA based on Serpine1 (Rno)

Identifier: DOID:3756
Synonyms: Hereditary Thrombophilia Due To Protein C Deficiency; Protein C Deficiencies
Parent terms: is a autosomal dominant disease; is a thrombophilia; is a blood protein disease; is a Inherited Blood Coagulation Disease
